Cell type: Distal tubule cells
Species: Homo sapiens
Database: PanglaoDB
Organ: Kidney
Germ layer: Mesoderm

Canonical markers (14):
KCNJ1, SLC8A1, WNK4, SOSTDC1, VDR, AVPR2, SLC12A3, KCNJ16, UMOD, AQP2, PGAM2, CLDN8, WNK1, RHCG

Other markers (28):
ABCA13, ATP5MK, CALB1, CLCNKB, CWH43, DEFB1, EGF, EMX1, FXYD2, HOXD8, JAG1, KL, KLHL3, KLK1, LARP1B, LHX1, PVALB, SCNN1A, SGMS2, SLC16A7, TFRC, TMEM213, TMEM52B, TRHDE, TRPM6,
TRPM7, TSC22D2, UROC1
